Relations of Homo sapiens PGGT1B in MSigDB transcription factor motif sets, through Pathway Commons

PGGT1B has its expression controlled by GATA1; LMO2; NR3C1; TFAP4.